# LMOD1

Organism: Homo sapiens
Source: Harmonizome dataset Pathway Commons Protein-Protein Interactions
Set type: interacting protein
Association: protein-protein associations from low-throughput or high-throughput protein-protein interaction data
Measurement: association by data aggregation

leiomodin 1 (smooth muscle). The leiomodin 1 protein has a putative membrane-spanning region and 2 types of tandemly repeated blocks. The transcript is expressed in all tissues tested, with the highest levels in thyroid, eye muscle, skeletal muscle, and ovary. Increased expression of leiomodin 1 may be linked to Graves' disease and thyroid-associated ophthalmopathy. [provided by RefSeq, Jul 2008] (NCBI Entrez Gene Database, 25802)

Genes (69):
- CACNA1B (calcium voltage-gated channel subunit alpha1 B)
- TRPV3 (transient receptor potential cation channel subfamily V member 3)
- TRPC7 (transient receptor potential cation channel subfamily C member 7)
- CATSPER4 (cation channel sperm associated 4)
- ACTB (actin beta)
- RYR1 (ryanodine receptor 1)
- HTR3B (5-hydroxytryptamine receptor 3B)
- CNGB1 (cyclic nucleotide gated channel subunit beta 1)
- CATSPERG (catsper channel auxiliary subunit gamma)
- CNGA1 (cyclic nucleotide gated channel subunit alpha 1)
- TRPV4 (transient receptor potential cation channel subfamily V member 4)
- MCOLN3 (mucolipin TRP cation channel 3)
- CACNA1E (calcium voltage-gated channel subunit alpha1 E)
- TRPM1 (transient receptor potential cation channel subfamily M member 1)
- HTR3D (5-hydroxytryptamine receptor 3D)
- MCOLN1 (mucolipin TRP cation channel 1)
- TRPC4 (transient receptor potential cation channel subfamily C member 4)
- TRPV5 (transient receptor potential cation channel subfamily V member 5)
- CACNG2 (calcium voltage-gated channel auxiliary subunit gamma 2)
- TRPC6 (transient receptor potential cation channel subfamily C member 6)
- CATSPER2 (cation channel sperm associated 2)
- TRPM2 (transient receptor potential cation channel subfamily M member 2)
- HTR3A (5-hydroxytryptamine receptor 3A)
- SRI (sorcin)
- TRPM6 (transient receptor potential cation channel subfamily M member 6)
- TRPC3 (transient receptor potential cation channel subfamily C member 3)
- FKBP1B (FKBP prolyl isomerase 1B)
- P2RX1 (purinergic receptor P2X 1)
- ITPR1 (inositol 1,4,5-trisphosphate receptor type 1)
- CACNA2D3 (calcium voltage-gated channel auxiliary subunit alpha2delta 3)
- CACNB4 (calcium voltage-gated channel auxiliary subunit beta 4)
- TRPC4AP (transient receptor potential cation channel subfamily C member 4 associated protein)
- CACNB2 (calcium voltage-gated channel auxiliary subunit beta 2)
- TRPM3 (transient receptor potential cation channel subfamily M member 3)
- STIM1 (stromal interaction molecule 1)
- TRPA1 (transient receptor potential cation channel subfamily A member 1)
- ITPR2 (inositol 1,4,5-trisphosphate receptor type 2)
- MCOLN2 (mucolipin TRP cation channel 2)
- CATSPER1 (cation channel sperm associated 1)
- ORAI1 (ORAI calcium release-activated calcium modulator 1)
- TRPV1 (transient receptor potential cation channel subfamily V member 1)
- RYR3 (ryanodine receptor 3)
- CACNA2D2 (calcium voltage-gated channel auxiliary subunit alpha2delta 2)
- RYR2 (ryanodine receptor 2)
- CATSPERB (catsper channel auxiliary subunit beta)
- TPCN2 (two pore segment channel 2)
- TRPV2 (transient receptor potential cation channel subfamily V member 2)
- CATSPER3 (cation channel sperm associated 3)
- ATP2B1 (ATPase plasma membrane Ca2+ transporting 1)
- TRPC1 (transient receptor potential cation channel subfamily C member 1)
- CACNA1D (calcium voltage-gated channel subunit alpha1 D)
- ATP2B3 (ATPase plasma membrane Ca2+ transporting 3)
- CACNA1C (calcium voltage-gated channel subunit alpha1 C)
- TRPC5 (transient receptor potential cation channel subfamily C member 5)
- TRPM8 (transient receptor potential cation channel subfamily M member 8)
- CACNA1A (calcium voltage-gated channel subunit alpha1 A)
- ITPR3 (inositol 1,4,5-trisphosphate receptor type 3)
- CACNB3 (calcium voltage-gated channel auxiliary subunit beta 3)
- CLIC2 (CLIC family member 2)
- HTR3C (5-hydroxytryptamine receptor 3C)
- TRPM7 (transient receptor potential cation channel subfamily M member 7)
- ATP2B4 (ATPase plasma membrane Ca2+ transporting 4)
- TPCN1 (two pore segment channel 1)
- CACNB1 (calcium voltage-gated channel auxiliary subunit beta 1)
- CATSPERD (catsper channel auxiliary subunit delta)
- TRDN (triadin)
- CACNG4 (calcium voltage-gated channel auxiliary subunit gamma 4)
- ATP2B2 (ATPase plasma membrane Ca2+ transporting 2)
- TRPV6 (transient receptor potential cation channel subfamily V member 6)

Link: http://www.ncbi.nlm.nih.gov/gene/25802
